Regulator: ELAVL2 (ELAV like RNA binding protein 2)
Organism: Homo sapiens
Source: RegNetwork

Targets (3):
ELAVL2, ELAVL3, ELAVL4
